Organism: Danio rerio
Source: Alliance of Genome Resources curated wild-type expression
Aspect: zebrafish anatomy

Genes expressed here (18):
- bmp4 (bone morphogenetic protein 4): (Gastrula:90%-epiboly, RNA in situ) PMID:15623803
- snai1b (snail family zinc finger 1b): (Gastrula:75%-epiboly, RNA in situ) PMID:17965052; (Gastrula:Bud, RNA in situ) PMID:17965052
- hey2 (hes related family bHLH transcription factor with YRPW motif 2): (Segmentation:1-4 somites, RNA in situ) PMID:19874812
- msx1b (muscle segment homeobox 1b): (Segmentation:26+ somites, RNA in situ) PMID:16631154; (Segmentation:20-25 somites, RNA in situ) PMID:16631154; 6 more
- galnt8b.1 (polypeptide N-acetylgalactosaminyltransferase 8b, tandem duplicate 1): (Segmentation:5-9 somites, RNA in situ) PMID:25026003
- myf5 (myogenic factor 5): (Gastrula:90%-epiboly, RNA in situ) PMID:23992145; (Segmentation:5-9 somites, RNA in situ) PMID:23992145
- fgf3 (fibroblast growth factor 3): (Segmentation:14-19 somites, RNA in situ) PMID:17215310; (Segmentation:1-4 somites, RNA in situ) PMID:17215310; 2 more
- msx1a (muscle segment homeobox 1a): (Segmentation:5-9 somites, RNA in situ) PMID:24747731; (Gastrula:Bud, RNA in situ) PMID:16631154
- fgf8a (fibroblast growth factor 8a): (Gastrula:50%-epiboly, RNA in situ); (Gastrula:90%-epiboly, RNA in situ); 8 more
- tpm4a (tropomyosin 4a): (Segmentation:1-4 somites, RNA in situ) PMID:18583338
- alx1 (ALX homeobox 1): (Segmentation:5-9 somites, RNA in situ) PMID:23059813; (Segmentation:1-4 somites, RNA in situ) PMID:23059813; 1 more
- sb:cb461 (sb:cb461): (Gastrula:Germ-ring, RNA in situ); (Gastrula:Shield, RNA in situ); 4 more
- foxi1 (forkhead box i1): (Segmentation:14-19 somites, RNA in situ) PMID:17215310; (Segmentation:5-9 somites, RNA in situ) PMID:17215310; 2 more
- wu:fb23h02 (wu:fb23h02): (Gastrula:Bud, RNA in situ)
- wnt11f2 (wnt 11, family member 2): (Gastrula:75%-epiboly, RNA in situ); (Gastrula:Germ-ring, RNA in situ); 4 more
- fsta (follistatin a): (Gastrula:Shield, RNA in situ); (Gastrula:75%-epiboly, RNA in situ) PMID:16890217; 5 more
- cdc42ep4a (CDC42 effector protein 4a): (Segmentation:1-4 somites, RNA in situ) PMID:19874812
- msx3 (muscle segment homeobox 3): (Segmentation:5-9 somites, RNA in situ) PMID:16631154; (Gastrula:Bud, RNA in situ) PMID:16631154

Structure: presumptive cephalic mesoderm
Embryonic structure that is fated to become cephalic mesoderm.
Identifier: ZFA:0000414
Parent terms: is a anatomical entity; is a embryonic structure; part of mesoderm
